# positive regulation of cell migration involved in sprouting angiogenesis

Organism: Danio rerio
Source: Gene Ontology annotations
Aspect: biological process
Evidence codes: IBA biological aspect of ancestor; IGI genetic interaction; IMP mutant phenotype

Any process that increases the frequency, rate or extent of cell migration involved in sprouting angiogenesis. Cell migration involved in sprouting angiogenesis is the orderly movement of endothelial cells into the extracellular matrix in order to form new blood vessels contributing to the process of sprouting angiogenesis.

Genes annotated directly (5):
- egfl6 (EGF like domain multiple 6): involved in, IMP (part of regulation of sprouting angiogenesis; occurs in tip cell) PMID:27780917
- mt2 (metallothionein 2): acts upstream of or within, IMP PMID:26198291
- nrp1a (neuropilin 1a): involved in, IGI with nrp1b (part of neuropilin signaling pathway; part of integrin-mediated signaling pathway) PMID:26051942
- srpx2 (sushi-repeat containing protein X-linked 2): involved in, IBA
- syk (spleen tyrosine kinase): acts upstream of or within, IGI with syk, zap70 PMID:20096681; IMP PMID:20096681

Identifier: GO:0090050
Parent terms: is a positive regulation of blood vessel endothelial cell migration; is a regulation of cell migration involved in sprouting angiogenesis
Regulates: positively regulates cell migration involved in sprouting angiogenesis
